Organism: Homo sapiens
Source: Human Phenotype Ontology gene annotations

Genes with this phenotype in their diseases (32):
- PRKG1 (protein kinase cGMP-dependent 1): Familial thoracic aortic aneurysm and aortic dissection (ORPHA:91387, occasional)
- APOB (apolipoprotein B): Homozygous familial hypercholesterolemia (ORPHA:391665, frequent)
- SMAD2 (SMAD family member 2): Familial thoracic aortic aneurysm and aortic dissection (ORPHA:91387, occasional)
- THPO (thrombopoietin): Familial thrombocytosis (ORPHA:71493, frequent)
- ABCG5 (ATP binding cassette subfamily G member 5): Homozygous familial hypercholesterolemia (ORPHA:391665, frequent)
- TGFB2 (transforming growth factor beta 2): Familial thoracic aortic aneurysm and aortic dissection (ORPHA:91387, occasional)
- TGFBR1 (transforming growth factor beta receptor 1): Familial thoracic aortic aneurysm and aortic dissection (ORPHA:91387, occasional)
- ELN (elastin): supravalvular aortic stenosis (OMIM:185500); Familial thoracic aortic aneurysm and aortic dissection (ORPHA:91387, occasional)
- ABCG8 (ATP binding cassette subfamily G member 8): Homozygous familial hypercholesterolemia (ORPHA:391665, frequent)
- MPL (MPL proto-oncogene, thrombopoietin receptor): Familial thrombocytosis (ORPHA:71493, frequent)
- SMAD3 (SMAD family member 3): Familial thoracic aortic aneurysm and aortic dissection (ORPHA:91387, occasional)
- THSD4 (thrombospondin type 1 domain containing 4): Familial thoracic aortic aneurysm and aortic dissection (ORPHA:91387, occasional)
- TGFB3 (transforming growth factor beta 3): Familial thoracic aortic aneurysm and aortic dissection (ORPHA:91387, occasional)
- JAK2 (Janus kinase 2): Familial thrombocytosis (ORPHA:71493, frequent)
- LOX (lysyl oxidase): Familial thoracic aortic aneurysm and aortic dissection (ORPHA:91387, occasional)
- LDLRAP1 (low density lipoprotein receptor adaptor protein 1): Homozygous familial hypercholesterolemia (ORPHA:391665, frequent)
- TGFBR2 (transforming growth factor beta receptor 2): Familial thoracic aortic aneurysm and aortic dissection (ORPHA:91387, occasional)
- FBN1 (fibrillin 1): Familial thoracic aortic aneurysm and aortic dissection (ORPHA:91387, occasional)
- MAT2A (methionine adenosyltransferase 2A): Familial thoracic aortic aneurysm and aortic dissection (ORPHA:91387, occasional)
- MFAP5 (microfibril associated protein 5): Familial thoracic aortic aneurysm and aortic dissection (ORPHA:91387, occasional)
- FOXE3 (forkhead box E3): Familial thoracic aortic aneurysm and aortic dissection (ORPHA:91387, occasional)
- AGXT (alanine--glyoxylate aminotransferase): primary hyperoxaluria type 1 (OMIM:259900)
- ACTA2 (actin alpha 2, smooth muscle): Familial thoracic aortic aneurysm and aortic dissection (ORPHA:91387, occasional)
- APOE (apolipoprotein E): hyperlipoproteinemia type 3 (OMIM:617347); Dysbetalipoproteinemia (ORPHA:412, occasional)
- MYLK (myosin light chain kinase): Familial thoracic aortic aneurysm and aortic dissection (ORPHA:91387, occasional)
- MYH11 (myosin heavy chain 11): Familial aortic dissection (ORPHA:229, occasional); Familial thoracic aortic aneurysm and aortic dissection (ORPHA:91387, occasional)
- HEY2 (hes related family bHLH transcription factor with YRPW motif 2): Familial thoracic aortic aneurysm and aortic dissection (ORPHA:91387, occasional)
- PCSK9 (proprotein convertase subtilisin/kexin type 9): Homozygous familial hypercholesterolemia (ORPHA:391665, frequent)
- EFEMP2 (EGF-like fibulin extracellular matrix protein 2): Familial thoracic aortic aneurysm and aortic dissection (ORPHA:91387, occasional)
- SMAD4 (SMAD family member 4): Familial thoracic aortic aneurysm and aortic dissection (ORPHA:91387, occasional)
- LDLR (low density lipoprotein receptor): Homozygous familial hypercholesterolemia (ORPHA:391665, frequent)
- LMNA (lamin A/C): Atypical Werner syndrome (ORPHA:79474, very frequent)

Further genes annotated to more specific terms (1):
- ABCC6 (ATP binding cassette subfamily C member 6)

Phenotype: Peripheral arterial stenosis
Narrowing of peripheral arteries with reduction of blood flow to the limbs. This feature may be quantified as an ankle-brachial index of less than 0.9, and may be manifested clinically as claudication.
Identifier: HP:0004950
Synonyms: Peripheral artery disease
Parent terms: is a Arterial stenosis
Child terms with annotated genes: Premature occlusive vascular stenosis (1)
